# actin polymerization or depolymerization (GO:0008154)

Organism: Mus musculus
Source: miEAA, GO Annotations indirect mature

microRNAs (13):
mmu-miR-764-3p mmu-miR-669c-3p mmu-miR-3087-3p mmu-miR-672-3p mmu-miR-3470b mmu-miR-324-3p mmu-miR-124-3p mmu-miR-7229-3p mmu-miR-466q mmu-miR-466f-3p mmu-miR-467f mmu-miR-7042-5p mmu-miR-1843a-5p
